Organism: Homo sapiens
Source: CellMarker 2.0
Tissue: Lung
Condition: Lung adenocarcinoma

Marker genes (1):
- E-cadherin: experiment (PMID 31767835)

Cell type: Epithelial cell, Lung, Lung adenocarcinoma
Cell Ontology: CL:0000066
Papers: CircRNA-ENO1 promoted glycolysis and tumor progression in lung adenocarcinoma through upregulating its host gene ENO1. Cell death & disease 2019 (PMID 31767835)
